Thoracolumbar kyphosis
Homo sapiens, Human Phenotype Ontology gene annotations

Hyperconvexity of the thoracolumbar spine producing a rounded or humped appearance.

Identifier: HP:0005619
Synonyms: Thoracolumbar gibbus; Thoracolumbar gibbus deformity
Parent terms: is a Thoracic kyphosis; is a Abnormal lumbar spine morphology
Child terms with annotated genes: Thoracolumbar kyphoscoliosis (8)

Genes with this phenotype in their diseases (15):
- AMER1 (APC membrane recruitment protein 1): osteopathia striata with cranial sclerosis (OMIM:300373)
- COL2A1 (collagen type II alpha 1 chain): Torrance type platyspondylic dysplasia (OMIM:151210, 1/2)
- EXTL3 (exostosin like glycosyltransferase 3): Skeletal dysplasia-T-cell immunodeficiency-developmental delay syndrome (ORPHA:508533, occasional); immunoskeletal dysplasia with neurodevelopmental abnormalities (OMIM:617425, 5/11)
- FBXO28 (F-box protein 28): developmental and epileptic encephalopathy 100 (OMIM:619777, 1/1)
- FGFR3 (fibroblast growth factor receptor 3): Achondroplasia (ORPHA:15, very frequent)
- FLNB (filamin B): Atelosteogenesis type III (ORPHA:56305, occasional)
- GBA1 (glucosylceramidase beta 1): Gaucher disease-ophthalmoplegia-cardiovascular calcification syndrome (ORPHA:2072, very rare)
- GLB1 (galactosidase beta 1): GM1 gangliosidosis type 2 (OMIM:230600, 1/1)
- GUSB (glucuronidase beta): mucopolysaccharidosis type 7 (OMIM:253220)
- KIF22 (kinesin family member 22): Spondyloepimetaphyseal dysplasia with joint laxity, leptodactylic type (ORPHA:93360, occasional)
- LBR (lamin B receptor): regressive spondylometaphyseal dysplasia (OMIM:618019, 1/1)
- MAN2B1 (mannosidase alpha class 2B member 1): alpha-mannosidosis (OMIM:248500)
- MED12L (mediator complex subunit 12L): Nizon-Isidor syndrome (OMIM:618872, 1/7)
- NPR2 (natriuretic peptide receptor 2): acromesomelic dysplasia 1, Maroteaux type (OMIM:602875)
- SLC26A2 (solute carrier family 26 member 2): Diastrophic dysplasia (ORPHA:628, frequent)

Further genes annotated to more specific terms (7):
- CCN6 (cellular communication network factor 6)
- CDH11 (cadherin 11)
- LHX3 (LIM homeobox 3)
- GNPTAB (N-acetylglucosamine-1-phosphate transferase subunits alpha and beta)
- MGAT2 (alpha-1,6-mannosyl-glycoprotein 2-beta-N-acetylglucosaminyltransferase)
- RMP64 (ribonuclease MRP subunit p64)
- POP1 (POP1 ribonuclease P/MRP subunit)
